# glycolytic process through fructose-1-phosphate

Organism: Mus musculus
Source: Gene Ontology annotations
Aspect: biological process
Evidence codes: IC inferred by curator

The chemical reactions and pathways resulting in the breakdown of fructose into pyruvate through a fructose-1-phosphate intermediate, with the concomitant production of ATP and NADH.

Genes annotated directly (3):
- Aldob (aldolase B, fructose-bisphosphate): acts upstream of or within, IC (occurs in liver) PMID:25637246
- Khk (ketohexokinase): acts upstream of or within, IC (occurs in liver) PMID:15652177; IC PMID:20841500
- Tkfc (triokinase, FMN cyclase): acts upstream of or within, IC PMID:15652177

Identifier: GO:0061625
Parent terms: is a glycolytic process
